PLP1 (Saccharomyces cerevisiae): relations recorded in curated interaction databases

PLP1 interacts with CCR4 (BioGRID) [PMID 29158339]; CCT3 (BioGRID) [PMID 18511909]; NAB2 (BioGRID) [PMID 19840948].